# presumptive metatarsus

Organism: Drosophila melanogaster
Source: Alliance of Genome Resources curated wild-type expression

Region of the ventral thoracic disc that will develop into a metatarsus.

Genes expressed here (8):
- bib (big brain): (third instar larval stage, in situ reporter) PMID:19324031; (prepupal stage P3, in situ reporter) PMID:19324031; 3 more
- bowl (brother of odd with entrails limited): (third instar larval stage, immunohistochemistry) PMID:19324031; (prepupal stage P3, immunohistochemistry) PMID:19324031; 3 more
- btd (buttonhead): (prepupal stage, in situ reporter) PMID:27578786
- dac (dachshund): (prepupal stage P3, immunohistochemistry) PMID:19324031; (prepupal stage P4, immunohistochemistry) PMID:19324031; 5 more
- Delta (delta): (prepupal stage P3, immunohistochemistry) PMID:19324031; (prepupal stage P4, immunohistochemistry) PMID:19324031; 3 more
- nub (nubbin): (third instar larval stage, immunohistochemistry) PMID:19324031; (prepupal stage P3, immunohistochemistry) PMID:19324031; 3 more
- Sp1 (Sp1): (prepupal stage, immunohistochemistry) PMID:27578786
- TfAP-2 (Transcription factor AP-2): (prepupal stage P2, immunohistochemistry) PMID:19324031; (third instar larval stage, immunohistochemistry) PMID:19324031; 3 more

Identifier: FBbt:00046015
Parent terms: is a anlage; part of leg disc
